# type B pancreatic cell apoptotic process

Organism: Canis lupus familiaris
Source: Gene Ontology annotations
Aspect: biological process
Evidence codes: IEA electronic annotation

Any apoptotic process in a type B pancreatic cell, a cell located towards center of the islets of Langerhans that secretes insulin.

Genes annotated directly (2):
- RYR2 (ryanodine receptor 2): involved in, IEA
- CAPN10 (calpain 10): involved in, IEA

Identifier: GO:0097050
Synonyms: pancreatic B cell apoptosis; pancreatic beta cell apoptosis
Parent terms: is a epithelial cell apoptotic process
